# N-acetylglucosamine-6-phosphate deacetylase activity

Organism: Xenopus tropicalis
Source: Gene Ontology annotations
Aspect: molecular function
Evidence codes: IBA biological aspect of ancestor; IEA electronic annotation

Catalysis of the reaction: H2O + N-acetyl-D-glucosamine 6-phosphate = acetate + D-glucosamine 6-phosphate.

Genes annotated directly (1):
- amdhd2 (amidohydrolase domain containing 2): enables, IEA; IBA

Identifier: GO:0008448
Parent terms: is a hydrolase activity, acting on carbon-nitrogen (but not peptide) bonds, in linear amides; is a deacetylase activity
